Phenotype: Birth length less than 3rd percentile
Species: Homo sapiens
Database: Human Phenotype Ontology gene annotations
Identifier: HP:0003561
Synonyms: Birth length < 3rd percentile; Birth length <3rd percentile
Parent terms: is a Short stature

Genes with this phenotype in their diseases (16):
- B3GLCT (beta 3-glucosyltransferase): Peters plus syndrome (OMIM:261540)
- CDC6 (cell division cycle 6): Meier-Gorlin syndrome 5 (OMIM:613805, 1/1)
- CDT1 (chromatin licensing and DNA replication factor 1): Meier-Gorlin syndrome 4 (OMIM:613804, 3/5)
- DONSON (DNA replication fork stabilization factor DONSON): Meier-Gorlin syndrome 10 (OMIM:621528, 2/2)
- DYRK1A (dual specificity tyrosine phosphorylation regulated kinase 1A): DYRK1A-related intellectual disability syndrome (OMIM:614104, 5/5); Intellectual disability syndrome due to a DYRK1A point mutation (ORPHA:464311, frequent)
- EIF2S3 (eukaryotic translation initiation factor 2 subunit gamma): MEHMO syndrome (OMIM:300148, 5/7)
- FIG4 (FIG4 phosphoinositide 5-phosphatase): Yunis-Varon syndrome (OMIM:216340, 10/22)
- HMGA2 (high mobility group AT-hook 2): Silver-Russell syndrome 5 (OMIM:618908, 1/1)
- ORC1 (origin recognition complex subunit 1): Meier-Gorlin syndrome 1 (OMIM:224690)
- ORC4 (origin recognition complex subunit 4): Meier-Gorlin syndrome 2 (OMIM:613800, 1/1)
- ORC6 (origin recognition complex subunit 6): Meier-Gorlin syndrome 3 (OMIM:613803, 2/2)
- PIK3R1 (phosphoinositide-3-kinase regulatory subunit 1): SHORT syndrome (OMIM:269880)
- PLAG1 (PLAG1 zinc finger): silver-russell syndrome 4 (OMIM:618907, 5/5)
- SMAD4 (SMAD family member 4): Myhre syndrome (OMIM:139210, 3/5)
- SMPD4 (sphingomyelin phosphodiesterase 4): neurodevelopmental disorder with microcephaly, arthrogryposis, and structural brain anomalies (OMIM:618622, 6/11)
- TBCE (tubulin folding cofactor E): autosomal recessive Kenny-Caffey syndrome (OMIM:244460)
